primary localized cutaneous amyloidosis 3
Rattus norvegicus, Rat Genome Database disease ontology annotations

A primary cutaneous amyloidosis that is characterized by deposits of keratinocyte-derived amyloid in the skin and that has material basis in homozygous or compound heterozygous mutation in the GPNMB gene on chromosome 7p15. Onset occurs before puberty and involves macular or reticulate hyperpigmentation admixed with symmetrically distributed guttate hypopigmented and hyperpigmented lesions.

Identifier: DOID:0080932
Synonyms: ACD; amyloidosis cutis dyschromica; GPNMB-related condition; PLCA3
Parent terms: is a primary cutaneous amyloidosis
Evidence codes: ISO sequence orthology

Genes annotated directly (1):
- Gpnmb (glycoprotein nmb): ISO from OMIM; ISO from ClinVar PMID:19416385
